# ZNF580 (zinc finger protein 580)

Organism: Homo sapiens
Source: ChEA3 tissue library, fibroblast
Content: genes co-expressed with the factor in samples of this tissue

Co-expressed genes (300):
MRPS5, ANKRD23, NDST4, BNIP3P1, PIWIL2, MAGEB3, HBD, KLHL32, CD160, TMED5, CTD-2014N11.1, SCAMP1, SSX7, LRRC43, ERVMER34-1, RPL9P28, RP11-257K9.8, ZNF774, SLC4A1APP1, GVINP1, FAM216B, DNAJC27, RP11-627K11.1, SEMA5A, CATIP,
CD28, FRMD4B, RGR, AC093698.1, ESYT3, PCYOX1, EIF5P1, GPX6, METTL15, RIC3, NUCLEOLINP1, ZNF530, RPL35P5, TTPA, RPL7AP10, HNRNPA1P3, CSK, BCRP2, HSPE1P27, NDUFV1, KLHL42, AC004129.9, GSDMB, RNF222, CTD-2290C23.2,
DNAH2, PKD2L2, NEK2, ACSL6, GLRA3, DMKN, PTAR1, PRKAR2B, GSDMC, BCAS3, ACSM3, MTND1P10, TF, ZRSR2, RPL15P3, PTPN23, RP11-44F14.1, BRCC3, AC012454.4, UBE2L5, TUSC3, RPUSD2, FAM27D1, SNAPC5, MTCO1P2,
UGT1A7, VWC2, KRABD5, RPL24P2, SV2C, RP5-1198O20.5, DNASE1L3, TXNRD2, RELA, GPR141, DELEC1, NPAP1, CFAP300, CTB-167G5.6, SULT2B1, ZNHIT3, AJM1, SLC1A6, CEACAM19, AC019109.1, PTGR1, RP11-33O4.2, SLCO2B1, RP11-254G11.1, SLC4A1AP,
GOLIM4, PCGF1, MLXIPL, MS4A7, MPIG6B, DND1, RNF7, ABHD14A, PLIN5, NIPBL, CDIN1, ODR4, HLA-DOA, HTN3, SLC15A4, RP11-475C16.1, RP11-294O2.1, ZNF440, RP11-266L9.1, RP11-12A20.7, CLBA1, TBCCD1, ELMO1, CD200, ENGASE,
RPSA2, POMT2, GPATCH8, B3GNT6, AGMAT, TCERG1L, TAF3, METTL17, FAM133DP, RHOH, PRR13, CNDP1, PABPC1P11, RPL10P3, SLC8B1, ANKRD13B, TYW2, MTCO1P25, PLA2G2C, FAM180B, TMEM126B, CLIC6, FAM86B3P, ODCP, RP11-461G12.2,
NECTIN4, LRRN2, DUXAP7, CXCR2, IGHVII-20-3, ABCA13, LRRN3, NAA40, ZNF91, VENTXP4, AC005281.1, EMC2, ZYG11B, CYP27C1, RP5-961K14.2, PIGR, FCAR, CRTAM, STK32A, GRB10, N4BP2, NCMAP, CEACAM1, SLC17A7, CLEC3A,
RP5-1000K24.2, SUN3, TLR7, SLC6A11, ATG10, RP11-730A19.5, EHHADH, ITGAD, IAPP, TNR, RAB27A, BUD23, SOCS7, DYNC2LI1, NLRC3, ZNF202, CTC-454I21.3, CIBAR1P2, NPTXR, RNF181, ZNF665, P3H4, RBM48, SPDYE3, ZNF713,
CWC25, DHRS7, GIMAP1, RPS6P20, MAN1C1, EIF3F, ELOVL7, NAXD, TIMM21, ALS2CL, ZNF250, GTF2IRD1, KLHL34, ACKR2, BARX2, GNG4, SRP72P2, NIPSNAP2, FBXO9, MATK, PTN, OTOA, HILPDA, RIMS2, PPP5D1P,
FXR2, SLC26A8, WDR13, RP11-151F5.2, ZNF324, B3GALNT2, AC007192.4, TRAPPC4, DIABLO, FBXW10, RP11-548H18.2, DBNL, GTF2IRD2B, MAP3K15, ARL11, FBRSL1, AARSD1, POTEI, NOTCH4, CSMD1, GPAA1P2, FAM153B, CFAP92, RP11-382D8.5, VAV1,
FTLP6, OTUD7B, NDUFA3, DNAH17, MT-CYB, CD93, SEPTIN7P2, OLA1P2, COPZ2, TOGARAM2, DARS1, SSX1, RP11-365F18.3, NAA35, DHX8, FAM227A, TMEM179B, TIMM29, GOLGA8N, SEPSECS, ADSS2, MCUR1, CREB3L1, MRPL47, PIGK,
ARMC10, CMTM7, CYP4F11, IL10, RP11-644F5.10, IKBKB, RPAP2, TIRAP, ATF6B, ZNF793, CCDC198, C2orf92, CHST6, ASB6, HELB, KATNIP, RP11-23E10.4, GSTK1, SERHL2, CYP4B1, CARM1LP, CLDN7, PRAM1, SS18L1, NNT
